microRNA set: positive regulation of defense response to bacterium (GO:1900426)
Species: Homo sapiens
Database: miEAA, GO Annotations indirect mature

microRNAs (55):
- hsa-let-7a-5p
- hsa-let-7b-5p
- hsa-let-7c-5p
- hsa-let-7d-5p
- hsa-let-7e-5p
- hsa-let-7f-5p
- hsa-let-7g-5p
- hsa-let-7i-5p
- hsa-miR-107
- hsa-miR-10b-3p
- hsa-miR-1247-3p
- hsa-miR-1281
- hsa-miR-15b-5p
- hsa-miR-1976
- hsa-miR-202-3p
- hsa-miR-219b-3p
- hsa-miR-25-5p
- hsa-miR-29b-3p
- hsa-miR-302f
- hsa-miR-320a-3p
- hsa-miR-335-5p
- hsa-miR-3691-5p
- hsa-miR-376b-5p
- hsa-miR-376c-5p
- hsa-miR-3929
- hsa-miR-3939
- hsa-miR-4279
- hsa-miR-4458
- hsa-miR-4478
- hsa-miR-4485-5p
- hsa-miR-4500
- hsa-miR-4722-3p
- hsa-miR-4752
- hsa-miR-485-5p
- hsa-miR-498-5p
- hsa-miR-5191
- hsa-miR-5571-5p
- hsa-miR-588
- hsa-miR-658
- hsa-miR-659-3p
- hsa-miR-665
- hsa-miR-6727-3p
- hsa-miR-6746-5p
- hsa-miR-6747-3p
- hsa-miR-6771-5p
- hsa-miR-6778-3p
- hsa-miR-6884-5p
- hsa-miR-6888-5p
- hsa-miR-7114-5p
- hsa-miR-7160-5p
- hsa-miR-7162-3p
- hsa-miR-8056
- hsa-miR-8485
- hsa-miR-9-5p
- hsa-miR-98-5p
